Organism: Danio rerio
Source: Alliance of Genome Resources curated wild-type expression (part 1 of 5)
Aspect: zebrafish anatomy

Genes expressed here (1561):
- mpped2: (Pharyngula:Prim-25, RNA in situ); (Segmentation:14-19 somites, RNA in situ); 7 more
- zfr: (Adult, RNA in situ) PMID:25556858
- adipor1a: (Adult, RNA in situ) PMID:30843204
- rnasel1: (Pharyngula:Prim-5, RNA in situ) PMID:18852033
- grna: (Adult, RNA-seq) PMID:32028681
- kiaa0513: (Segmentation:20-25 somites, RNA in situ); (Pharyngula:Prim-15, RNA in situ); 3 more
- fat1a (FAT atypical cadherin 1a): (Pharyngula:High-pec, RNA in situ) PMID:15749076
- rgs4: (Pharyngula:Prim-5, RNA in situ) PMID:23052218; (Pharyngula:Prim-15, RNA in situ); 7 more
- nup42 (nucleoporin 42): (Adult, RNA in situ) PMID:25556858
- brf1b: (Adult, RNA in situ) PMID:25556858
- znhit2: (Adult, RNA in situ) PMID:25556858
- slc3a2b: (Pharyngula:Prim-5, RNA in situ)
- raly: (Pharyngula:Prim-15, RNA in situ); (Pharyngula:Prim-25, RNA in situ); 2 more
- stub1: (Adult, RT-PCR) PMID:34630034
- gtf2f1: (Adult, RNA in situ) PMID:25556858
- thap11: (Adult, RNA in situ) PMID:25556858
- grnb: (Adult, RNA-seq) PMID:32028681
- map3k10: (Adult, RNA in situ) PMID:25556858
- nectin1b: (Hatching:Long-pec, RNA in situ) PMID:19097185; (Pharyngula:Prim-25, RNA in situ) PMID:19097185
- dtl: (Pharyngula:Prim-15, RNA in situ); (Pharyngula:Prim-25, RNA in situ); 2 more
- kiss1: (Adult, RT-PCR) PMID:18509165
- npffr1l2: (Adult, RT-PCR) PMID:33485851
- pcloa: (Adult, RNA in situ) PMID:23173084
- nfic: (Adult, RNA in situ) PMID:25556858
- polr3b (polymerase (RNA) III (DNA directed) polypeptide B): (Adult, RNA in situ) PMID:25556858
- her4.5: (Segmentation:20-25 somites, RNA in situ); (Segmentation:14-19 somites, RNA in situ); 5 more
- pwp2h: (Segmentation:26+ somites, RNA in situ); (Pharyngula:High-pec, RNA in situ); 3 more
- xkr4: (Pharyngula:Prim-5, RNA in situ)
- kdm6bb: (Adult, RNA in situ) PMID:25556858
- stat1a: (Adult, RNA in situ) PMID:25556858
- sb:cb149: (Segmentation:20-25 somites, RNA in situ); (Segmentation:26+ somites, RNA in situ); 1 more
- slc12a4 (solute carrier family 12 member 4): (Segmentation:14-19 somites, RNA in situ)
- pak1: (Pharyngula:Prim-25, RNA in situ); (Pharyngula:Prim-15, RNA in situ); 4 more
- elmo1: (Pharyngula:Prim-5, RNA in situ) PMID:20466982
- her12: (Segmentation:14-19 somites, RNA in situ); (Segmentation:14-19 somites, RNA in situ) PMID:16544152; 4 more
- stap2a: (Segmentation:26+ somites, RNA in situ); (Segmentation:20-25 somites, RNA in situ); 1 more
- pknox1.2: (Adult, RNA in situ) PMID:25556858
- spred2b: (Adult, RT-PCR) PMID:27427471; (Adult, RNA in situ) PMID:27427471
- septin5a: (Larval:Day 4, RNA in situ) PMID:28261064; (Larval:Protruding-mouth, RNA in situ) PMID:28261064; 1 more
- spry4: (Hatching:Long-pec, RNA in situ); (Segmentation:14-19 somites, RNA in situ); 8 more
- sars1: (Larval:Protruding-mouth, RNA in situ) PMID:34872004; (Hatching:Long-pec, RNA in situ) PMID:34872004; 2 more
- marcksl1a: (Pharyngula:Prim-15, RNA in situ); (Segmentation:26+ somites, RNA in situ); 3 more
- nr4a2a: (Adult, RNA in situ) PMID:25556858; (Pharyngula:Prim-5, RNA in situ) PMID:18822380; 2 more
- zfhx3a: (Adult, RNA in situ) PMID:25556858
- tecrb: (Segmentation:20-25 somites, RNA in situ); (Segmentation:26+ somites, RNA in situ); 3 more
- nlgn2b (neuroligin 2b): (Hatching:Long-pec, RNA in situ) PMID:20063411; (Pharyngula:Prim-5, RNA in situ) PMID:20063411
- prr18: (Pharyngula:Prim-5, RNA in situ); (Pharyngula:Prim-15, RNA in situ); 5 more
- lmo4la: (Segmentation:20-25 somites, RNA in situ) PMID:14516683; (Segmentation:20-25 somites, RNA in situ); 10 more
- hs3st1l2: (Pharyngula:Prim-25, RNA in situ) PMID:17075882
- foxj1b: (Adult, RNA in situ) PMID:25556858; (Adult, RNA in situ) PMID:34610312
- stat6: (Adult, RNA-seq) PMID:32028681
- sst6.2 (somatostatin 6.2): (Adult, RT-PCR) PMID:20472043
- mef2d: (Pharyngula:Prim-5, RNA in situ) PMID:20652955
- zgc:66474: (Adult, RNA in situ) PMID:25556858
- cxcr5: (Adult, RNA in situ) PMID:22824261
- zp2.6: (Pharyngula:Prim-15, RNA in situ); (Pharyngula:Prim-25, RNA in situ)
- tafa2: (Adult, RNA in situ) PMID:29339520
- ascl1a: (Pharyngula:Prim-15, RNA in situ); (Pharyngula:Prim-5, RNA in situ) PMID:38378191; 11 more
- park7: (Adult, RNA in situ) PMID:16942755; (Adult, immunohistochemistry) PMID:16942755
- gabra3l: (Adult, RT-PCR) PMID:27453477
- dpysl5b: (Pharyngula:Prim-5, RNA in situ) PMID:15922676
- sp8a: (Segmentation:20-25 somites, RNA in situ); (Pharyngula:Prim-15, RNA in situ); 6 more
- myl2b: (Pharyngula:Prim-5, RNA in situ) PMID:29738878
- zfhx3b: (Hatching:Long-pec, RNA in situ); (Pharyngula:High-pec, RNA in situ); 3 more
- cnr1: (Adult, RNA in situ) PMID:16368195; (Larval:Protruding-mouth, RNA in situ) PMID:22700585; 6 more
- fosb: (Adult, RNA in situ) PMID:25556858
- lhx9 (LIM homeobox 9): (Larval:Day 5, RNA in situ) PMID:33579692; (Pharyngula:Prim-15, RNA in situ) PMID:16226737; 9 more
- vezf1b: (Adult, RNA in situ) PMID:25556858
- cers5: (Adult, RNA in situ) PMID:25556858
- slc2a3b: (Adult, RNA in situ) PMID:31507372
- e2f3: (Adult, RNA in situ) PMID:25556858
- mapk12a (mitogen-activated protein kinase 12a): (Hatching:Long-pec, RNA in situ) PMID:16774848
- mir9-6: (Pharyngula:Prim-5, RNA in situ) PMID:26673698; (Hatching:Long-pec, RNA in situ) PMID:26673698; 2 more
- esrrd: (Adult, RNA in situ) PMID:25556858
- tmem59l: (Pharyngula:Prim-5, RNA in situ); (Pharyngula:Prim-25, RNA in situ); 5 more
- hpca: (Segmentation:26+ somites, RNA in situ); (Pharyngula:Prim-5, RNA in situ); 1 more
- btbd2a: (Adult, RNA in situ) PMID:25556858
- rtn1a: (Segmentation:14-19 somites, RNA in situ)
- bbx: (Adult, RNA in situ) PMID:25556858
- trim69: (Pharyngula:Prim-5, RNA in situ) PMID:27031046
- igsf21b: (Hatching:Long-pec, RNA in situ); (Pharyngula:High-pec, RNA in situ)
- cnp (2',3'-cyclic nucleotide 3' phosphodiesterase): (Segmentation:14-19 somites, RNA in situ); (Pharyngula:Prim-15, RNA in situ); 1 more
- katnb1: (Pharyngula:Prim-25, RNA in situ) PMID:25521378; (Pharyngula:Prim-5, RNA in situ) PMID:25521378
- ptprz1b: (Pharyngula:Prim-5, RNA in situ); (Segmentation:20-25 somites, RNA in situ); 1 more
- st6gal2a: (Pharyngula:Prim-5, RNA in situ) PMID:20855889; (Pharyngula:Prim-25, RNA in situ) PMID:20855889
- vldlr: (Pharyngula:Prim-5, RNA in situ) PMID:22364494; (Segmentation:20-25 somites, RNA in situ) PMID:22364494
- mideasa: (Adult, RNA in situ) PMID:25556858
- nlgn4xa (neuroligin 4 X-linked a): (Pharyngula:Prim-5, RNA in situ) PMID:20063411; (Larval:Protruding-mouth, RNA in situ) PMID:20034102; 1 more
- emx1: (Adult, RNA in situ) PMID:25556858; (Adult, RNA in situ) PMID:19646228; 9 more
- slc3a2a: (Pharyngula:High-pec, RNA in situ); (Hatching:Long-pec, RNA in situ)
- hs6st1a: (Pharyngula:Prim-15, RNA in situ) PMID:16009360
- pola1: (Adult, RNA in situ) PMID:25556858
- ing1: (Adult, RNA in situ) PMID:25556858
- med12: (Pharyngula:Prim-5, RNA in situ) PMID:16344459
- dclk2a: (Pharyngula:Prim-25, RNA in situ); (Pharyngula:Prim-15, RNA in situ); 5 more
- cox4i2: (Pharyngula:Prim-5, RNA in situ); (Pharyngula:High-pec, RNA in situ); 5 more
- mlnl: (Adult, RT-PCR) PMID:23500008
- aqp1a.1 (aquaporin 1 (Colton blood group) a, tandem duplicate 1): (Pharyngula:Prim-5, RNA in situ); (Pharyngula:High-pec, RNA in situ); 5 more
- rgs8: (Pharyngula:Prim-25, RNA in situ); (Pharyngula:High-pec, RNA in situ); 2 more
- rab35a (RAB35, member RAS oncogene family a): (Adult, RNA in situ) PMID:25556858
- sall2: (Pharyngula:Prim-25, RNA in situ); (Hatching:Long-pec, RNA in situ); 2 more
- cyp19a1b: (Adult, immunohistochemistry) PMID:17206614; (Juvenile:Days 30-44, immunohistochemistry) PMID:17937394; 1 more
- palm1a: (Segmentation:20-25 somites, RNA in situ); (Segmentation:26+ somites, RNA in situ); 3 more
- ptpn12: (Pharyngula:Prim-15, RNA in situ); (Segmentation:26+ somites, RNA in situ); 3 more
- drd4-rs: (Larval:Day 5, RNA in situ) PMID:16764679; (Pharyngula:Prim-5, RNA in situ) PMID:16764679; 2 more
- dnajb11: (Pharyngula:Prim-5, RNA in situ); (Segmentation:20-25 somites, RNA in situ); 1 more
- lars1b: (Pharyngula:Prim-5, RNA in situ); (Pharyngula:Prim-15, RNA in situ); 3 more
- mtdhb: (Adult, RNA in situ) PMID:25556858
- hk2: (Hatching:Long-pec, RNA in situ); (Pharyngula:High-pec, RNA in situ)
- esrra: (Pharyngula:Prim-25, RNA in situ); (Pharyngula:Prim-15, RNA in situ); 1 more
- galnt9: (Larval:Protruding-mouth, RNA in situ) PMID:25026003; (Hatching:Long-pec, RNA in situ) PMID:25026003; 1 more
- pax6b: (Pharyngula:Prim-5, RNA in situ) PMID:18485195; (Pharyngula:Prim-5, RNA in situ) PMID:9831649
- klf11b: (Adult, RNA in situ) PMID:25556858
- sb:cb951: (Segmentation:14-19 somites, RNA in situ)
- hmg20a: (Adult, RNA in situ) PMID:25556858
- spock3: (Pharyngula:Prim-25, RNA in situ); (Pharyngula:Prim-15, RNA in situ)
- hif1ab (hypoxia inducible factor 1 subunit alpha b): (Adult, RNA in situ) PMID:25556858
- irf2bp2a: (Segmentation:26+ somites, RNA in situ); (Pharyngula:Prim-5, RNA in situ); 1 more
- klhl20: (Adult, RNA in situ) PMID:25556858
- cd59a: (Adult, immunohistochemistry) PMID:23707788
- roraa: (Hatching:Long-pec, RNA in situ) PMID:17685489; (Larval:Protruding-mouth, RNA in situ) PMID:17685489
- cdh7a: (Pharyngula:Prim-5, RNA in situ) PMID:16774849; (Segmentation:14-19 somites, RNA in situ) PMID:16774849
- nbeaa: (Pharyngula:Prim-5, RNA in situ); (Segmentation:26+ somites, RNA in situ); 1 more
- st8sia6: (Hatching:Long-pec, RNA in situ) PMID:30709055
- nxn: (Hatching:Long-pec, RNA in situ); (Segmentation:26+ somites, RNA in situ); 5 more
- gabbr1b (gamma-aminobutyric acid type B receptor subunit 1b): (Adult, RT-PCR) PMID:27453477
- ssh1a: (Adult, RNA in situ) PMID:25556858
- kmt2e: (Adult, RNA in situ) PMID:25556858
- hlx1: (Adult, RNA in situ) PMID:25556858
- sema3h: (Hatching:Long-pec, RNA in situ) PMID:15939377; (Larval:Protruding-mouth, RNA in situ) PMID:15939377; 2 more
- npas3: (Hatching:Long-pec, RNA in situ) PMID:23408798
- il17rd: (Pharyngula:High-pec, RNA in situ); (Segmentation:20-25 somites, RNA in situ); 6 more
- dnaaf9: (Pharyngula:Prim-15, RNA in situ) PMID:42029186; (Pharyngula:Prim-5, RNA in situ) PMID:42029186; 1 more
- im:7154964: (Pharyngula:High-pec, RNA in situ); (Pharyngula:Prim-5, RNA in situ); 5 more
- sulf2b: (Pharyngula:Prim-25, RNA in situ) PMID:20981828; (Pharyngula:Prim-5, RNA in situ) PMID:20981828
- arhgap32a: (Adult, RNA in situ) PMID:25556858
- chst11: (Pharyngula:Prim-25, RNA in situ) PMID:19125692; (Pharyngula:Prim-5, RNA in situ) PMID:19125692; 1 more
- znrf2a: (Adult, RNA in situ) PMID:25556858
- wars1: (Pharyngula:Prim-5, RNA in situ) PMID:34872004; (Larval:Day 4, RNA in situ) PMID:34872004; 2 more
- zc3h12b: (Adult, RNA in situ) PMID:25556858
- akt1: (Segmentation:14-19 somites, RNA in situ) PMID:23342113; (Pharyngula:Prim-5, RNA in situ) PMID:23342113
- gpr158a: (Segmentation:26+ somites, RNA in situ); (Pharyngula:Prim-25, RNA in situ); 5 more
- tanc2a: (Hatching:Long-pec, RNA in situ) PMID:36534563; (Pharyngula:Prim-15, RNA in situ) PMID:36534563
- ptprn2: (Pharyngula:Prim-5, RNA in situ) PMID:11206415
- mapk7: (Pharyngula:Prim-5, RNA in situ) PMID:16774848
- mir9-2: (Hatching:Long-pec, RNA in situ) PMID:27783951; (Hatching:Long-pec, RNA in situ) PMID:22595676; 2 more
- robo4: (Hatching:Long-pec, RNA in situ); (Segmentation:20-25 somites, RNA in situ); 10 more
- phf20b (PHD finger protein 20, b): (Adult, RNA in situ) PMID:25556858
- sb:cb774 (sb:cb774): (Hatching:Long-pec, RNA in situ); (Segmentation:26+ somites, RNA in situ); 5 more
- ppp3cca: (Pharyngula:Prim-15, RNA in situ); (Segmentation:26+ somites, RNA in situ); 3 more
- atoh8: (Adult, RNA in situ) PMID:25556858
- mybl1: (Adult, RNA in situ) PMID:25556858
- nfia: (Adult, RNA in situ) PMID:25556858
- gli2a: (Pharyngula:Prim-5, RNA in situ) PMID:10049354; (Segmentation:10-13 somites, RNA in situ) PMID:10049354
- sema6d: (Pharyngula:Prim-5, RNA in situ) PMID:17897628; (Segmentation:14-19 somites, RNA in situ)
- id2a: (Adult, RNA in situ) PMID:26107416; (Adult, RNA in situ) PMID:25556858; 9 more
- htr1d: (Adult, RNA in situ) PMID:31905199
- kcnn3: (Larval:Protruding-mouth, RNA in situ) PMID:33728688; (Hatching:Long-pec, RNA in situ) PMID:33728688
- six1b: (Adult, RNA in situ) PMID:25556858
- vgll4l: (Pharyngula:Prim-5, RNA in situ) PMID:29454044
- pcsk1nl: (Larval:Day 5, RNA in situ) PMID:18948394; (Hatching:Long-pec, RNA in situ) PMID:18948394; 4 more
- iars1: (Pharyngula:Prim-5, RNA in situ) PMID:34872004; (Larval:Protruding-mouth, RNA in situ) PMID:34872004; 1 more
- qars1: (Pharyngula:Prim-5, RNA in situ) PMID:34872004; (Larval:Protruding-mouth, RNA in situ) PMID:34872004; 2 more
- ppm1g: (Pharyngula:Prim-25, RNA in situ); (Pharyngula:Prim-15, RNA in situ)
- fbrsl1: (Segmentation:14-19 somites, RNA in situ) PMID:28626003; (Pharyngula:Prim-5, RNA in situ) PMID:28626003
- si:ch211-113e8.11: (Adult, RNA in situ) PMID:25556858
- rxfp3.2b: (Hatching:Long-pec, RNA in situ) PMID:24147554; (Larval:Day 4, RNA in situ) PMID:24147554
- kiaa0319 (KIAA0319): (Hatching:Long-pec, RNA in situ) PMID:30950042
- st3gal8: (Pharyngula:Prim-5, RNA in situ) PMID:25534026
- bmp4: (Adult, RNA in situ) PMID:34685774
- sap30bp: (Adult, RNA in situ) PMID:25556858
- bcl2l10: (Segmentation:14-19 somites, RNA in situ) PMID:16282981
- vwc2: (Pharyngula:Prim-5, RNA in situ) PMID:28448525
- kbtbd7: (Adult, RNA in situ) PMID:25556858
- junba: (Adult, RNA in situ) PMID:25556858
- dachb: (Adult, RNA in situ) PMID:25556858
- lhx1a: (Segmentation:14-19 somites, RNA in situ) PMID:9264264; (Pharyngula:Prim-15, RNA in situ) PMID:22728160; 1 more
- mapk8b: (Hatching:Long-pec, RNA in situ) PMID:16774848
- oprd1b: (Hatching:Long-pec, RNA in situ) PMID:29301275; (Hatching:Long-pec, RNA in situ) PMID:23226419; 7 more
- atp1a1b: (Segmentation:26+ somites, RNA in situ); (Segmentation:20-25 somites, RNA in situ); 3 more
- herpud1: (Adult, RNA in situ) PMID:25556858
- isl1a (ISL LIM homeobox 1a): (Larval:Protruding-mouth, RNA in situ) PMID:17716875; (Pharyngula:Prim-25, RNA in situ); 16 more
- hs6st3b: (Pharyngula:High-pec, RNA in situ); (Pharyngula:Prim-15, RNA in situ); 5 more
- grin1a: (Adult, RT-PCR) PMID:17258920; (Larval:Day 5, RNA in situ) PMID:32245827; 1 more
- mdka: (Adult, RNA in situ) PMID:12743018; (Adult, RNA in situ) PMID:35204047
- ahr1a: (Adult, RNA in situ) PMID:19646228
- sox9b: (Segmentation:14-19 somites, RNA in situ) PMID:32555736; (Adult, RNA in situ) PMID:25556858
- mxi1: (Segmentation:14-19 somites, RNA in situ); (Segmentation:20-25 somites, RNA in situ); 2 more
- atf6: (Adult, RNA in situ) PMID:25556858
- toe1: (Adult, RNA in situ) PMID:25556858
- slc35g2b: (Segmentation:20-25 somites, RNA in situ); (Pharyngula:Prim-15, RNA in situ); 3 more
- foxd2: (Adult, RNA in situ) PMID:25556858
- ahi1: (Pharyngula:Prim-25, RNA in situ) PMID:18785627; (Larval:Day 5, RNA in situ) PMID:18785627; 1 more
- egr2b: (Adult, RNA in situ) PMID:25556858
- ipo5: (Segmentation:26+ somites, RNA in situ); (Segmentation:20-25 somites, RNA in situ); 1 more
- gtf2h2: (Adult, RNA in situ) PMID:25556858
- ptch1: (Hatching:Long-pec, RNA in situ) PMID:19540935
- gas2l3: (Pharyngula:Prim-5, RNA in situ) PMID:25131197; (Segmentation:20-25 somites, RNA in situ) PMID:25131197
- dars1: (Hatching:Long-pec, RNA in situ) PMID:34872004; (Pharyngula:Prim-5, RNA in situ) PMID:34872004
- lft1: (Segmentation:20-25 somites, RNA in situ) PMID:31223282
- atp2b1a: (Segmentation:26+ somites, RNA in situ); (Pharyngula:Prim-5, RNA in situ); 3 more
- her4.4: (Adult, RNA in situ) PMID:25556858
- smim20 (small integral membrane protein 20): (Adult, RNA in situ) PMID:33385537
- insm1b: (Segmentation:10-13 somites, RNA in situ) PMID:16487754; (Adult, RNA in situ) PMID:25556858
- zdhhc15b: (Pharyngula:Prim-5, RNA in situ) PMID:26095893; (Hatching:Long-pec, RNA in situ) PMID:26095893
- nsg2: (Hatching:Long-pec, RNA in situ) PMID:19760447; (Pharyngula:Prim-5, RNA in situ) PMID:19760447
- fgfr3: (Adult, RNA in situ) PMID:18666124; (Hatching:Long-pec, RNA in situ) PMID:28365779
- lrrc4cb: (Segmentation:20-25 somites, RNA in situ); (Pharyngula:Prim-15, RNA in situ); 5 more
- lrrc4ba: (Pharyngula:High-pec, RNA in situ); (Pharyngula:Prim-5, RNA in situ); 5 more
- gpm6ba: (Pharyngula:Prim-5, RNA in situ) PMID:16289898
- alpl: (Adult, RNA in situ) PMID:32770041
- igdcc4: (Pharyngula:Prim-25, RNA in situ); (Segmentation:26+ somites, RNA in situ); 3 more
- cyp2p6: (Adult, RNA in situ) PMID:17157820
- coro1ca: (Segmentation:14-19 somites, RNA in situ)
- fgfrl1a: (Segmentation:26+ somites, RNA in situ); (Pharyngula:High-pec, RNA in situ); 8 more
- kdm6al: (Adult, RNA in situ) PMID:25556858
- gabarapa: (Adult, RT-PCR) PMID:27453477; (Pharyngula:Prim-5, RNA in situ) PMID:20111057
- efemp2a: (Segmentation:14-19 somites, RNA in situ)
- cdc25b: (Segmentation:14-19 somites, RNA in situ); (Pharyngula:Prim-5, RNA in situ); 2 more
- tanc2b: (Pharyngula:Prim-15, RNA in situ) PMID:36534563; (Hatching:Long-pec, RNA in situ) PMID:36534563
- slc6a5: (Adult, RNA in situ) PMID:19646228
- adarb1a: (Pharyngula:Prim-5, RNA in situ) PMID:24818983; (Pharyngula:Prim-15, RNA in situ) PMID:24818983; 2 more
- prdm12b (PR domain containing 12b): (Segmentation:20-25 somites, RNA in situ); (Segmentation:26+ somites, RNA in situ); 10 more
- dlx2b: (Segmentation:20-25 somites, RNA in situ); (Segmentation:26+ somites, RNA in situ); 9 more
- hk1: (Segmentation:20-25 somites, RNA in situ); (Pharyngula:Prim-5, RNA in situ); 1 more
- stxbp1a: (Larval:Days 7-13, RNA in situ) PMID:26963117; (Hatching:Long-pec, RNA in situ) PMID:26963117; 1 more
- gabarapb: (Adult, RT-PCR) PMID:27453477
- gad2 (glutamate decarboxylase 2): (Larval:Day 5, RNA in situ) PMID:28648499; (Larval:Day 5, RNA in situ) PMID:29044927; 1 more
- foxc1b: (Adult, RNA in situ) PMID:25556858
- slitrk3a: (Hatching:Long-pec, RNA in situ) PMID:24123428
- camta1a: (Adult, RNA in situ) PMID:25556858
- etv1: (Larval:Protruding-mouth, RNA in situ) PMID:16516559; (Hatching:Long-pec, RNA in situ) PMID:16516559
- oprd1a (opioid receptor, delta 1a): (Larval:Day 5, immunohistochemistry) PMID:29301275; (Pharyngula:Prim-5, RNA in situ) PMID:18082336; 3 more
- rab1ab: (Adult, RNA in situ) PMID:25556858
- nfixb (nuclear factor I/Xb): (Pharyngula:Prim-5, RNA in situ) PMID:23684812; (Larval:Protruding-mouth, RNA in situ) PMID:23482488
- nfyc (nuclear transcription factor Y, gamma): (Adult, RNA in situ) PMID:25556858
- lingo1a: (Pharyngula:Prim-25, RNA in situ); (Segmentation:26+ somites, RNA in situ); 4 more
- kif15: (Pharyngula:Prim-5, RNA in situ) PMID:25250533; (Pharyngula:Prim-25, RNA in situ) PMID:25250533; 3 more
- sfrp1a: (Segmentation:14-19 somites, RNA in situ) PMID:16545988; (Segmentation:14-19 somites, RNA in situ) PMID:16504595; 2 more
- hesx1: (Segmentation:14-19 somites, RNA in situ)
- septin3 (septin 3): (Pharyngula:Prim-5, RNA in situ) PMID:28261064
- smarca5: (Adult, RNA in situ) PMID:25556858
- arg2: (Hatching:Long-pec, RNA in situ); (Pharyngula:High-pec, RNA in situ)
- smad7: (Adult, RNA in situ) PMID:25556858
- ca9: (Segmentation:14-19 somites, RNA in situ)
- hsbp1a: (Pharyngula:Prim-5, RNA in situ); (Segmentation:20-25 somites, RNA in situ); 5 more
- lgi1b: (Pharyngula:Prim-5, RNA in situ) PMID:16014869
- crlf1a: (Pharyngula:High-pec, RNA in situ); (Pharyngula:Prim-15, RNA in situ); 5 more
- mapk4: (Pharyngula:Prim-5, RNA in situ) PMID:16774848; (Hatching:Long-pec, RNA in situ) PMID:16774848
- cdh1: (Hatching:Pec-fin, RT-PCR) PMID:16774849; (Pharyngula:Prim-15, RT-PCR) PMID:16774849
- syn1: (Pharyngula:Prim-5, RNA in situ) PMID:25239370; (Adult, RNA in situ) PMID:25556858; 1 more
- wdr5: (Adult, RNA in situ) PMID:25556858
- fmn2b: (Larval:Day 4, RNA in situ) PMID:34193512; (Pharyngula:Prim-5, RNA in situ) PMID:34193512; 1 more
- yy1a (YY1 transcription factor a): (Adult, RNA in situ) PMID:25556858
- cnrip1a: (Pharyngula:Prim-5, RNA in situ) PMID:28687732; (Larval:Day 5, RNA in situ) PMID:36553541; 1 more
- desi2: (Pharyngula:Prim-25, RNA in situ); (Pharyngula:Prim-15, RNA in situ)
- dre-mir-731: (Pharyngula:Prim-5, RNA in situ) PMID:26265472; (Hatching:Long-pec, RNA in situ) PMID:26265472
- adra2a: (Hatching:Long-pec, RNA in situ) PMID:17941721; (Adult, RNA in situ) PMID:16000146
- nip7: (Pharyngula:Prim-15, RNA in situ); (Pharyngula:Prim-25, RNA in situ); 3 more
- shisa9a: (Pharyngula:Prim-15, RNA in situ); (Segmentation:26+ somites, RNA in situ); 5 more
- dlc: (Segmentation:10-13 somites, RNA in situ) PMID:25179866; (Segmentation:26+ somites, RNA in situ); 6 more
- shisa2a: (Segmentation:14-19 somites, RNA in situ)
- ankrd12: (Segmentation:26+ somites, RNA in situ); (Pharyngula:Prim-5, RNA in situ); 1 more
- mb: (Larval:Day 4, RNA in situ) PMID:19378255; (Hatching:Long-pec, RNA in situ) PMID:19378255; 1 more
- nr2f2: (Pharyngula:Prim-5, RNA in situ) PMID:22836912; (Pharyngula:Prim-5, RNA in situ); 12 more
- rhobtb1: (Adult, RNA in situ) PMID:25556858
- sb:cb1050: (Pharyngula:Prim-5, RNA in situ); (Segmentation:26+ somites, RNA in situ); 2 more
- nars1 (asparaginyl-tRNA synthetase 1): (Pharyngula:Prim-5, RNA in situ) PMID:34872004; (Larval:Day 4, RNA in situ) PMID:34872004; 2 more
- im:7137379: (Pharyngula:Prim-5, RNA in situ); (Segmentation:20-25 somites, RNA in situ); 5 more
- fezf2: (Hatching:Long-pec, RNA in situ) PMID:18003738; (Hatching:Long-pec, RNA in situ) PMID:32581684; 17 more
- pdia8: (Segmentation:20-25 somites, RNA in situ); (Segmentation:26+ somites, RNA in situ); 1 more
- smarcad1a: (Adult, RNA in situ) PMID:25556858
- tfdp1b: (Adult, RNA in situ) PMID:25556858
- gfod1: (Larval:Protruding-mouth, RNA in situ) PMID:32197942; (Segmentation:26+ somites, RNA in situ) PMID:32197942; 6 more
- zgc:114130: (Adult, RNA in situ) PMID:25556858
- otpb: (Segmentation:26+ somites, RNA in situ); (Pharyngula:Prim-15, RNA in situ); 9 more
- epha4a (eph receptor A4a): (Segmentation:14-19 somites, RNA in situ); (Pharyngula:Prim-5, RNA in situ); 6 more
- zbtb18: (Pharyngula:Prim-5, RNA in situ)
- ntsr1: (Adult, RNA in situ) PMID:25421126; (Pharyngula:Prim-5, RNA in situ) PMID:25421126; 1 more
- rab7a: (Adult, RNA in situ) PMID:25556858
- atp1b3a: (Pharyngula:Prim-15, RNA in situ); (Pharyngula:Prim-5, RNA in situ); 3 more
- pvalb5: (Larval:Protruding-mouth, RNA in situ) PMID:20943912
- lfng (LFNG O-fucosylpeptide 3-beta-N-acetylglucosaminyltransferase): (Segmentation:14-19 somites, RNA in situ)
- elf2b: (Adult, RNA in situ) PMID:25556858
- tmem178bb: (Segmentation:26+ somites, RNA in situ); (Segmentation:20-25 somites, RNA in situ); 3 more
- nkx2.4b (NK2 homeobox 4b): (Pharyngula:Prim-5, RNA in situ) PMID:18358464
- tbx15: (Adult, RNA in situ) PMID:25556858
- tbr1b: (Adult, RNA in situ) PMID:19646228; (Larval:Day 5, RNA in situ) PMID:16506201; 10 more
- hmx3a: (Pharyngula:Prim-15, RNA in situ); (Pharyngula:Prim-5, RNA in situ); 6 more
- gfap: (Adult, RNA in situ) PMID:15630097; (Pharyngula:Prim-5, RNA in situ); 4 more
- klf6a: (Pharyngula:Prim-25, RNA in situ); (Adult, RNA in situ) PMID:25556858; 1 more
- znf536: (Pharyngula:Prim-15, RNA in situ); (Pharyngula:Prim-5, RNA in situ); 5 more
- elavl3: (Pharyngula:Prim-5, RNA in situ) PMID:21937870; (Pharyngula:Prim-5, RNA in situ)
- plcxd3: (Hatching:Long-pec, RNA in situ); (Segmentation:26+ somites, RNA in situ); 5 more
- znf384b: (Adult, RNA in situ) PMID:25556858
- hs3st3b1b: (Pharyngula:High-pec, RNA in situ) PMID:17075882; (Hatching:Long-pec, RNA in situ) PMID:17075882; 1 more
- camk2d2: (Pharyngula:Prim-5, RNA in situ); (Pharyngula:High-pec, RNA in situ); 5 more
- midn: (Segmentation:14-19 somites, RNA in situ)
- zhx2a: (Adult, RNA in situ) PMID:25556858
- ddx27: (Segmentation:14-19 somites, RNA in situ)
- melk: (Pharyngula:Prim-5, RNA in situ) PMID:16024803
- dcbld1 (discoidin, CUB and LCCL domain containing 1): (Hatching:Long-pec, RNA in situ); (Pharyngula:High-pec, RNA in situ)
- bcl11aa: (Adult, RNA in situ) PMID:25556858
- rad21a: (Juvenile:Days 45-89, RNA in situ) PMID:19723591; (Hatching:Long-pec, RNA in situ) PMID:17567667
- tacr3l: (Adult, RT-PCR) PMID:22580006
- si:dkey-56m19.5: (Pharyngula:Prim-5, RNA in situ); (Segmentation:20-25 somites, RNA in situ); 2 more
- ascl1b: (Segmentation:10-13 somites, RNA in situ) PMID:7813774; (Segmentation:14-19 somites, RNA in situ); 7 more
- grin1b: (Larval:Day 5, RNA in situ) PMID:32245827; (Adult, RT-PCR) PMID:17258920
- epb41l3b: (Pharyngula:Prim-25, RNA in situ); (Pharyngula:Prim-15, RNA in situ); 1 more
- nrn1a: (Segmentation:26+ somites, RNA in situ); (Pharyngula:Prim-25, RNA in situ); 4 more
- sat1a.1: (Adult, RNA in situ) PMID:25556858
- mecom: (Segmentation:14-19 somites, RNA in situ) PMID:16574097; (Segmentation:20-25 somites, RNA in situ) PMID:16574097
- kdm5ba: (Adult, RNA in situ) PMID:25556858
- syt9a (synaptotagmin IXa): (Pharyngula:Prim-25, RNA in situ); (Pharyngula:Prim-15, RNA in situ); 2 more
- adob: (Pharyngula:High-pec, RNA in situ); (Hatching:Long-pec, RNA in situ)
- galnt17: (Larval:Protruding-mouth, RNA in situ) PMID:25026003; (Hatching:Long-pec, RNA in situ) PMID:25026003; 1 more

Structure: telencephalon
The anterior and dorsal forebrain neuromere. In ray-finned fishes and most pronounced in teleosts the roof plate of the embryonic telencephalon extends laterally with the effect that the paired alar plates forming the hemispheric walls roll out lateroventrally in a process called eversion. This is unlike the development in other vertebrate groups. From Neuroanatomy of the Zebrafish Brain.
Identifier: ZFA:0000079
Parent terms: is a anatomical entity; is a multi-tissue structure; part of forebrain
Child terms with annotated genes: optic recess (11); ventral telencephalon (251); olfactory bulb (268); dorsal telencephalon (290); telencephalic white matter (35); telencephalic ventricle (19); floor plate telencephalic region (4); telencephalic nucleus (141); dorso-rostral cluster (24)
